ZNF626 (zinc finger protein 626)
Homo sapiens, ChEA3 tissue library, hematopoietic

Content: genes co-expressed with the factor in samples of this tissue

Co-expressed genes (300):
FBXO27, HAMP, LIPG, SSTR2, RIMS2, PLXDC1, PLPP2, HCAR1, SLC28A2, AC004824.1, AC004824.2, MOGAT3, NPFFR1, ZBTB8B, C3orf70, CYP4F8, TSPAN10, CFAP74, PDE4C, RP11-286N22.8, SIM1, MDS2, SCN3B, TMEM130, DACT3,
AC016712.1, DRAXIN, USHBP1, MYO15A, SULT2A1, PRSS40A, TCF23, GLB1L3, CTRC, GGT6, PRKN, ZNF382, CHST6, ZNF969P, WTIP, HUNK, MYH7B, A1BG, MOBP, ADGRF1, HOGA1, STRA6, EML1, SAMD5, DENND2A,
SH2D3A, SLC29A4, PHLDB1, CATSPERG, CCDC40, MAS1, PCDHB1, NANOG, SLC16A10, CA5A, AC073065.3, GTF2IRD1, RP11-307A17.2, MPLKIP, TYRO3, CSPG4P12, SLC12A8, TACC2, BNIP3P28, DNAH7, CYP4F11, ARHGEF4, TTYH1, FER1L4, PKD1L2,
MAST1, ZNF843, ADAMTS4, ODAPH, GHR, ADAM29, ZNF19, IQANK1, SVOP, SIM2, HAP1, SCRG1, SLC51A, BCAS4, RP11-15G8.1, FFAR4, SLC24A2, ZNF556, ONECUT3, MAPT, CLCN2, KIR3DX1, CTC-543D15.1, C5AR2, WNT9B,
RP11-58E21.1, PLA2G4C, AC137527.2, CCDC38, PTGR2, RP11-153F5.2, LGSN, SERF1A, AGPAT5P1, RP1-202I21.3, CTB-147N14.7, RP11-564H18.1, AC007557.5, MTND4P30, AC006335.10, AS3MT, MARVELD3, TFAP4, RP1L1, AC010154.2, RP11-507A3.1, TSPY18P, TSPY19P, AC087499.8, CYP3A137P,
RP11-529J17.5, FXYD6P3, RP11-17E15.1, RP11-627K11.5, AC005042.1, AC006499.9, AC007322.5, AC008622.1, AC008641.1, AC011380.1, AC012363.1, AC016734.1, AC018902.1, AC022210.1, AC026449.1, AC055866.1, AC069499.1, AC073130.2, AC091304.1, AC098784.1, AC104581.1, AC105009.1, AC126407.1, AL049872.1, AL138751.1,
AL158839.1, AL356135.1, AP001888.1, CR759815.1, CR847794.1, CT476828.15, CT476828.7, CT476828.8, CTD-2031P19.4, GU182354.5, GU182358.3, HCG19P, IGHD1-1, IGHD1-14, IGHD1-20, IGHD1-26, IGHD1-7, IGHD1OR15-1A, IGHD1OR15-1B, IGHD2-21, IGHD4-11, IGHD4-17, IGHD4-23, IGHD4-4, IGHD4OR15-4A,
IGHD4OR15-4B, IGHD5-12, IGHD5-18, IGHD5-24, IGHD5-5, IGHD5OR15-5A, IGHD5OR15-5B, IGHD6-13, IGHD6-19, IGHD6-25, IGHD6-6, IGHD7-27, IGHV1OR16-2, IGHVIII-22-2, KRT18P53, NMTRS-TGA3-1, RP1-66C13.2, RP11-145M9.2, RP11-157B13.10, RP11-23E10.5, RP11-324E6.8, RP11-395E19.5, RP11-432M8.4, RP11-435I10.6, RP11-467N20.8,
RP11-552E4.4, RP6-166C19.17, RP6-166C19.18, RP6-166C19.20, RP6-166C19.23, RPL41P5, TRBD1, TRDD1, TRDD2, TRDD3, TSPY16P, USP9YP22, USP9YP24, WI2-1043J20.1, IGHVII-62-1, GS1-388B5.8, AC087651.1, TSPY21P, RP5-1193P9.2, RP11-483E23.12, RP11-536P16.11, CH17-184J24.5, AC063956.1, AC063956.2, CTD-2057D4.2,
AC009947.2, CT47A6, RP11-105L10.1, TRAPPC2P9, RP13-177J6.1, RP13-177J6.2, RP1-37N7.7, CH17-223I5.7, GU182354.3, RP11-42I10.3, CTD-2579N5.4, ELOCP13, STAC2, RP11-485B17.12, PRAMEF28P, SHISA9, KRTAP9-11P, RP11-790L1.3, RP11-160K17.1, GTF2IRD2, KCTD19, DUX4L12, AP000351.4, RP4-608O15.3, RP11-1236K1.11,
RP11-492L8.1, KRTAP5-14P, AL135842.1, RP6-166C19.12, RP6-166C19.13, RP6-166C19.15, RP6-166C19.16, RP6-166C19.19, RP6-166C19.21, RP11-932O9.3, PCDHGA8, ZNF713, KSR1P1, RP11-568A7.1, RP11-373F14.2, RPS27AP14, SLC25A1P2, RP1-138A5.2, ZNF774, REXO1L4P, RP11-75A5.1, RP11-617J18.1, ELOCP10, ELOCP34, RP5-1014O16.9,
CFAP251, AC110926.4, AC004386.3, SHH, RP11-144A16.4, RP11-657G5.2, ELOCP5, RP5-901A4.5, RP1-232L24.5, ELOCP4, RP11-167H9.1, GU182353.5, RP11-726G23.8, PIGR, RP1-107N3.2, RP11-700E23.3, PLA2G12AP2, RP11-1437A8.7, RP11-23E10.7, RP1-209B9.2, CTD-2194M22.1, OR9G2P, GU182355.5, UPK1B, RP11-475F14.1
